# Mitochondrial Diseases

Organism: Homo sapiens
Source: Enrichr library GeDiPNet 2023
Set type: genes associated with a disease
Resource: http://gedipnet.bicnirrh.res.in/

Genes (75):
- SMDT1 (single-pass membrane protein with aspartate rich tail 1)
- SLC25A4 (solute carrier family 25 member 4)
- SDHAF2 (succinate dehydrogenase complex assembly factor 2)
- MT-CO2 (mitochondrially encoded cytochrome c oxidase II)
- FOXRED1 (FAD dependent oxidoreductase domain containing 1)
- LRPPRC (leucine rich pentatricopeptide repeat containing)
- NDUFA2 (NADH:ubiquinone oxidoreductase subunit A2)
- MT-TK (mitochondrially encoded tRNA lysine)
- NDUFAF5 (NADH:ubiquinone oxidoreductase complex assembly factor 5)
- SCO1 (synthesis of cytochrome C oxidase 1)
- SDHD (succinate dehydrogenase complex subunit D)
- RRM2B (ribonucleotide reductase regulatory TP53 inducible subunit M2B)
- NDUFAF3 (NADH:ubiquinone oxidoreductase complex assembly factor 3)
- COQ8A (coenzyme Q8A)
- TMEM126B (transmembrane protein 126B)
- ATPAF2 (ATP synthase mitochondrial F1 complex assembly factor 2)
- SURF1 (SURF1 cytochrome c oxidase assembly factor)
- COX4I2 (cytochrome c oxidase subunit 4I2)
- FASTKD2 (FASTK mitochondrial RNA regulator 2)
- TACO1 (translational activator of cytochrome c oxidase I)
- NDUFA8 (NADH:ubiquinone oxidoreductase subunit A8)
- MPV17 (mitochondrial inner membrane protein MPV17)
- MGME1 (mitochondrial genome maintenance exonuclease 1)
- NDUFAF1 (NADH:ubiquinone oxidoreductase complex assembly factor 1)
- NDUFAF4 (NADH:ubiquinone oxidoreductase complex assembly factor 4)
- SDHB (succinate dehydrogenase complex iron sulfur subunit B)
- MT-TE (mitochondrially encoded tRNA glutamic acid)
- NDUFV1 (NADH:ubiquinone oxidoreductase core subunit V1)
- TWNK (twinkle mtDNA helicase)
- NOL3 (nucleolar protein 3)
- NDUFS8 (NADH:ubiquinone oxidoreductase core subunit S8)
- NDUFS2 (NADH:ubiquinone oxidoreductase core subunit S2)
- MT-ND4 (mitochondrially encoded NADH dehydrogenase 4)
- RMND1 (required for meiotic nuclear division 1 homolog)
- TTC19 (tetratricopeptide repeat domain 19)
- NDUFS1 (NADH:ubiquinone oxidoreductase core subunit S1)
- GFM2 (GTP dependent ribosome recycling factor mitochondrial GFM2)
- TOP3A (DNA topoisomerase III alpha)
- NUBPL (NUBP iron-sulfur cluster assembly factor, mitochondrial)
- NDUFS4 (NADH:ubiquinone oxidoreductase subunit S4)
- SDHC (succinate dehydrogenase complex subunit C)
- MT-TL2 (mitochondrially encoded tRNA leucine 2 (CUN))
- GFER (growth factor, augmenter of liver regeneration)
- POLG (DNA polymerase gamma, catalytic subunit)
- NDUFS6 (NADH:ubiquinone oxidoreductase subunit S6)
- SPG7 (SPG7 matrix AAA peptidase subunit, paraplegin)
- NDUFS3 (NADH:ubiquinone oxidoreductase core subunit S3)
- NDUFA11 (NADH:ubiquinone oxidoreductase subunit A11)
- SDHAF1 (succinate dehydrogenase complex assembly factor 1)
- TMEM70 (transmembrane protein 70)
- TRMT10C (tRNA methyltransferase 10C, mitochondrial RNase P subunit)
- COX15 (cytochrome c oxidase assembly factor COX15)
- NDUFS5 (NADH:ubiquinone oxidoreductase subunit S5)
- MT-ND5 (mitochondrially encoded NADH dehydrogenase 5)
- NOS2 (nitric oxide synthase 2)
- ATP5F1D (ATP synthase F1 subunit delta)
- NDUFA13 (NADH:ubiquinone oxidoreductase subunit A13)
- YARS2 (tyrosyl-tRNA synthetase 2)
- NDUFA10 (NADH:ubiquinone oxidoreductase subunit A10)
- OPA1 (OPA1 mitochondrial dynamin like GTPase)
- MT-TL1 (mitochondrially encoded tRNA leucine 1 (UUA/G))
- SCO2 (synthesis of cytochrome C oxidase 2)
- COX6B1 (cytochrome c oxidase subunit 6B1)
- MT-ATP6 (mitochondrially encoded ATP synthase 6)
- UQCRB (ubiquinol-cytochrome c reductase binding protein)
- MT-TT (mitochondrially encoded tRNA threonine)
- NDUFV3 (NADH:ubiquinone oxidoreductase subunit V3)
- NDUFA1 (NADH:ubiquinone oxidoreductase subunit A1)
- COX4I1 (cytochrome c oxidase subunit 4I1)
- SOD2 (superoxide dismutase 2)
- NDUFA6 (NADH:ubiquinone oxidoreductase subunit A6)
- COX10 (cytochrome c oxidase assembly factor heme A:farnesyltransferase COX10)
- OXA1L (OXA1L mitochondrial inner membrane insertase)
- NDUFS7 (NADH:ubiquinone oxidoreductase core subunit S7)
- BCS1L (BCS1 ubiquinol-cytochrome c reductase complex chaperone)
